Organism: Homo sapiens
Source: Harmonizome dataset GO Molecular Function Annotations 2025
Set type: molecular function
Association: gene-molecular function associations from curated gene annotations
Measurement: association by literature curation

Genes (7):
SLC1A4, SLC36A1, SLC36A2, SLC36A3, SLC36A4, SLC6A20, SLC6A7

Gene list: L-proline transmembrane transporter activity
Catalysis of the transfer of L-proline from one side of a membrane to the other. L-proline is pyrrolidine-2-carboxylic acid. (Gene Ontology, GO_0015193)
Link: http://amigo.geneontology.org/amigo/term/GO:0015193
